hypomagnesemia
Homo sapiens, Harmonizome dataset HPO Gene-Disease Associations

An abnormally decreased magnesium concentration in the blood. (Human Phenotype Ontology, HP_0002917)

Link: http://compbio.charite.de/hpoweb/showterm?id=HP:0002917
Set type: phenotype
Association: gene-phenotype associations by mapping disease genes to disease phenotypes
Measurement: association by data aggregation

Genes (12):
- CASR (calcium sensing receptor)
- CLDN16 (claudin 16)
- CLDN19 (claudin 19)
- EGF (epidermal growth factor)
- FXYD2 (FXYD domain containing ion transport regulator 2)
- KCNJ1 (potassium inwardly rectifying channel subfamily J member 1)
- KCNJ10 (potassium inwardly rectifying channel subfamily J member 10)
- SARS2 (seryl-tRNA synthetase 2, mitochondrial)
- SLC12A1 (solute carrier family 12 member 1)
- SLC12A3 (solute carrier family 12 member 3)
- TBCE (tubulin folding cofactor E)
- TRPM6 (transient receptor potential cation channel subfamily M member 6)
